Organism: Bos taurus
Source: Gene Ontology annotations
Aspect: biological process
Evidence codes: IEA electronic annotation; ISS sequence or structural similarity

Genes annotated directly (2):
- NLRP3 (NLR family pyrin domain containing 3): involved in, ISS
- PYCARD (PYD and CARD domain containing): involved in, IEA

GO term: NLRP3 inflammasome complex assembly
The aggregation, arrangement and bonding together of a set of components to form the NLRP3 inflammasome complex, occurring at the level of an individual cell.
Identifier: GO:0044546
Synonyms: NALP3 inflammasome complex assembly
Parent terms: is a canonical inflammasome complex assembly
